GO term: receptor signaling protein tyrosine kinase activator activity
Species: Mus musculus
Database: Gene Ontology annotations
Description: Binds to and increases the activity of a receptor signaling protein tyrosine kinase.
Identifier: GO:0030298
Synonyms: receptor signalling protein tyrosine kinase activator activity
Parent terms: is a protein tyrosine kinase activator activity
Aspect: molecular function
Evidence codes: IBA biological aspect of ancestor; IEA electronic annotation; ISO sequence orthology; ISS sequence or structural similarity

Genes annotated directly (5):
- Alk (anaplastic lymphoma kinase): enables, ISS; IEA; ISO
- Alkal1 (ALK and LTK ligand 1): enables, IEA; ISS; IBA; ISO
- Alkal2 (ALK and LTK ligand 2): enables, IEA; ISS; IBA; ISO
- Ccl5 (C-C motif chemokine ligand 5): enables, ISS; IEA; ISO
- Ltk (leukocyte tyrosine kinase): enables, ISS; IEA; ISO
